maturation of 5.8S rRNA from tricistronic rRNA transcript (SSU-rRNA, 5.8S rRNA, LSU-rRNA)
Xenopus laevis, Gene Ontology annotations

Any process involved in the maturation of an rRNA molecule originally produced as part of a tricistronic rRNA transcript that contained the Small SubUnit (SSU) rRNA, the 5.8S rRNA, and the Large SubUnit (LSU) rRNA, in that order, from 5' to 3' along the primary transcript.

Identifier: GO:0000466
Parent terms: is a maturation of 5.8S rRNA
Child terms with annotated genes: exonucleolytic trimming to generate mature 3'-end of 5.8S rRNA from tricistronic rRNA transcript (SSU-rRNA, 5.8S rRNA, LSU-rRNA) (1)
Aspect: biological process
Evidence codes: IEA electronic annotation; ISS sequence or structural similarity

Genes annotated directly (1):
- pes1.S (pescadillo ribosomal biogenesis factor 1 S homeolog): acts upstream of or within, ISS; IEA

Genes annotated directly: acts upstream of or within, IEA (4):
- bop1.L (BOP1 ribosomal biogenesis factor L homeolog)
- bop1.S (BOP1 ribosomal biogenesis factor S homeolog)
- pes1.L (pescadillo ribosomal biogenesis factor 1 L homeolog)
- wdr12.S (WD repeat domain 12 S homeolog)

Further genes annotated to more specific terms (1):
- exosc10.L (exosome component 10 L homeolog)
